chondroitin 6-sulfotransferase activity
Gallus gallus, Gene Ontology annotations

Catalysis of the reaction: 3'-phosphoadenosine 5'-phosphosulfate + chondroitin = adenosine 3',5'-bisphosphate + chondroitin 6'-sulfate.

Identifier: GO:0008459
Synonyms: chondroitin 6-sulphotransferase activity
Parent terms: is a chondroitin sulfotransferase activity
Aspect: molecular function
Evidence codes: EXP inferred from experiment; IBA biological aspect of ancestor; IEA electronic annotation; ISS sequence or structural similarity

Genes annotated directly (2):
- CHST7 (carbohydrate sulfotransferase 7): enables, IBA; IEA
- CHST3 (carbohydrate sulfotransferase 3): enables, EXP PMID:7629189; IEA; IBA; ISS
